Phenotype: presumptive endoderm
Species: Danio rerio
Database: ZFIN single-gene phenotypes, by affected structure or process
Description: Presumptive structure fated to become endoderm. Determined by fate mapping.
Identifier: ZFA:0000416
Parent terms: is a presumptive structure
Aspect: zebrafish anatomy

Genes whose perturbation gives this phenotype (11):
- fscn1a (fascin actin-bundling protein 1a): (decreased amount) TU + MO1-fscn1a ZDB-PUB-160823-6
- znf281b (zinc finger protein 281b): (decreased amount) AB/TU + CRISPR1-znf281b ZDB-PUB-240921-5
- tp53 (tumor protein p53): (decreased amount) tp53<zdf1/zdf1> ZDB-PUB-170910-4
- osr1 (odd-skipped related transcription factor 1): (increased width) AB/TU + MO2-osr1 ZDB-PUB-080915-23
- apela (apelin receptor early endogenous ligand): (cell migration involved in gastrulation process quality) apela<a141/a141> (AB/TL) ZDB-PUB-140317-12
- tdgf1 (teratocarcinoma-derived growth factor 1): (absent) tdgf1<tz257/tz257> ZDB-PUB-170910-4
- tbx16 (T-box transcription factor 16): (decreased amount) AB + MO3-tbx16 ZDB-PUB-170629-1
- eaf2 (ELL associated factor 2): (increased amount) AB + MO1-eaf2 ZDB-PUB-170910-4
- nanog (nanog homeobox): (absent) nanog<m1435/m1435> ZDB-PUB-171204-8; (decreased amount) nanog<m1435/m1435> ZDB-PUB-171204-8
- eaf1 (ELL associated factor 1): (increased amount) AB + MO1-eaf1 ZDB-PUB-170910-4
- net1 (neuroepithelial cell transforming 1): (decreased amount) TU + MO1-net1 ZDB-PUB-170806-6
